Organism: Caenorhabditis elegans
Source: TF2DNA, genes with a predicted binding site upstream (part 2 of 6)

Predicted targets, continued:
nep-14, F42G4.7, ras-1, mis-12, fbxb-66, F28F5.4, srw-145, CD4.5, popl-4, F07E5.4, ptrg-1, pgl-2, nhr-132, nmtn-1, pfd-1, F17C8.7, B0035.18, rps-9, srg-10, K05C4.3, lgc-5, col-147, his-25, K12H6.12, Y110A7A.9,
sdc-3, W04B5.3, ule-3, tag-325, srbc-65, srx-26, C18E3.4, top-2, K07H8.5, unc-25, pink-1, ZC155.4, klp-17, dct-18, smr-1, R07H5.11, perm-3, R05D11.9, fbxa-116, F12F6.1, Y116F11B.13, snt-4, W08E12.6, B0304.4, Y47H9C.1,
mig-14, srd-58, Y43F8B.9, mon-2, rib-2, gfat-2, ceh-20, nprt-1, C14C6.7, ucr-2.2, mls-1, F26G1.10, madf-3, nssp-40, F33A8.7, K08D8.12, Y116A8C.9, F46E10.18, W02B12.13, T04A11.5, F54F7.2, Y52B11B.1, zip-4, gpa-6, ssna-1,
Y6D1A.1, shw-1, Y37F4.7, nhr-164, F54H5.2, F14H12.6, F41F3.8, T08G11.2, fat-2, C15C6.1, F27D9.12, fbxa-210, F21D5.3, sre-48, tbck-1, pqn-42, F28C10.3, ZK863.1, srv-32, F53F4.1, W02D7.8, apg-1, lon-1, fat-5, C01F1.6,
W03D8.8, daf-22, R151.1, ZC239.5, B0207.1, jmjc-1, F58H1.5, Y75B7B.1, ndub-11, F10D7.5, add-2, F46B3.23, Y67H2A.2, C07D8.5, C16A3.2, K09C6.8, Y39A1A.17, C37C3.12, szy-5, srx-58, glod-4, C09E7.6, F49C5.7, nhr-216, F45D3.2,
21ur-15540, F36D1.13, anmt-3, folt-3, F36H5.14, clc-33, cyn-9, F19F10.8, F07H5.13, ampd-1, Y60A3A.24, sec-24.2, gex-4, D1022.2, faah-3, Y73B6BL.23, Y105C5B.11, Y92H12BR.2, sre-47, lgc-44, clec-82, F59B2.15, T14A8.2, Y5F2A.3, fipp-1,
srz-91, bli-2, C43E11.5, btb-1, srb-2, hlh-12, stl-1, Y39B6A.25, ifa-1, sri-51, srh-28, C16E9.1, scl-23, unc-15, B0244.9, Y116A8C.44, srg-60, math-26, srz-103, vap-1, nlp-6, C36C5.14, T07A9.14, tin-13, mam-5,
dot-1.4, bath-44, Y52B11A.12, F49F1.9, T10B11.5, R102.3, cest-8, Y105C5A.22, cyp-37B1, srbc-76, hil-8, tax-6, K12C11.1, Y59A8B.21, F58G6.3, F13A2.10, scp-1, elof-1, F52B11.2, ttc-5, F40F8.11, T06E6.15, pmt-2, rpl-11.1, F52C6.3,
T23E1.3, nhr-255, mcm-7, R09E10.6, Y54F10AM.8, F36D1.14, ekl-6, clec-44, col-69, fipr-3, col-187, ugt-27, F26F4.12, C06E4.2, strl-1, Y39E4B.13, pbo-4, C55A1.1, F14D7.3, akap-1, C27D8.3, chkr-2, F15G9.1, fipr-11, eif-1,
sru-7, gpx-4, F36A4.3, prmn-1, Y48E1C.1, kin-29, lgc-14, T27E7.3, nhx-4, lin-44, oig-2, irg-6, nekl-2, F46F11.7, C03B1.4, tyr-3, F47B10.8, T22C8.1, ZK546.5, ptp-5.2, srbc-18, Y110A7A.15, acp-4, K05C4.10, T02C1.1,
arx-7, ptr-10, F40G9.6, T19A5.3, F52B5.7, pig-1, F10A3.4, Y71G12B.13, W05H12.2, rpl-7, Y75B8A.28, mrpl-48, sra-33, str-165, F32H2.7, R11H6.4, rfc-3, F41C3.8, Y51H4A.13, K01A11.1, acd-4, Y54F10BM.13, srh-247, W04G5.16, Y71H2AL.2,
E01G4.6, egl-8, C26B2.8, B0207.6, crh-1, pfd-3, F41B5.12, cutl-28, hst-3.2, F08B12.4, haly-1, C11E4.8, exos-2, F37D6.4, Y72A10A.1, T05A12.6, tag-68, pqn-84, F54D12.8, paml-2, math-8, K09E9.7, che-14, alh-8, ssp-33,
F42A6.5, tmem-107, F15H10.8, ceh-19, acp-1, spt-16, fbxb-21, mics-1, C50H11.17, grl-10, tam-1, R03G8.4, unc-85, kmo-1, fbxa-4, jmjd-3.1, hpo-27, bus-19, F47G3.4, vps-20, Y75B7B.2, Y71G12B.27, C17E4.10, F55A3.2, K04B12.2,
sacm-1L, F23D12.2, C55C3.6, irld-22, R12C12.10, F35E12.10, C18D11.3, osm-6, tag-229, nhr-21, mpst-5, W09G3.1, ZK673.2, jamp-1, slo-1, srh-266, mrrf-1, Y39H10B.2, rrf-1, ftt-2, ned-8, rlbp-1, xbx-3, attf-3, str-97,
aps-1, F57E7.2, kca-1, srd-21, lgc-34, rps-15, F42A9.8, sys-1, srw-96, spe-29, F55G11.10, H05L14.1, T26C12.1, gop-2, F56H6.7, Y39B6A.10, ints-2, rgs-11, rps-6, mrp-5, tsp-10, eif-3.F, twk-10, Y54G2A.40, Y38C1AA.6,
R09E10.1, R12B2.8, F57B10.8, pars-1, abts-3, F46C5.9, col-173, nhr-217, Y82E9BL.12, W03G9.5, W01B6.3, Y48G1A.1, F11D5.7, tufm-1, T27A1.2, B0205.5, Y62H9A.11, chil-7, srsy-2, clc-9, plk-2, H12I19.116, C49H3.4, sto-1, AH6.3,
fbxa-161, srg-17, W02H5.1, slc-25A32, T05E12.8, coq-1, F08F8.6, str-228, Y37D8A.19, smim-14, R10E8.3, acin-1, K12D12.5, F23A7.3, inft-2, lipl-6, K09E3.7, W01G7.4, C30F2.2, T22B7.3, B0273.1, Y57G11C.1130, Y2H9A.4, B0280.17, K04H8.2,
srp-3, T13F3.6, ZK1053.6, C18D11.9, C03E10.3, C28A5.1, unc-71, rbg-1, C33H5.16, got-2.2, ttr-21, H20E11.2, bgnt-1.5, elo-1, M70.3, mksr-1, dlat-1, ddr-1, B0393.7, clec-133, nssp-82, smo-1, gtnt-53, Y67D2.2, nspd-1,
wago-10, Y38E10A.20, H40L08.1, Y48E1C.2, F32B4.8, ubh-3, W03D8.5, fbxa-128, srz-6, srh-98, nspd-3, srz-20, srsx-40, spat-3, F14H3.9, ced-6, dct-6, F13C5.5, evl-18, sru-28, K04G7.1, F49E12.8, K05F1.8, ostf-4, T22C1.8,
T06E4.5, mig-6, mlt-7, T01G6.1, vab-7, srd-29, Y73B6BL.45, nprl-3, fars-3, Y71G10AR.4, acs-15, set-3, W09D10.5, K09H11.4, dod-18, arrd-4, fbxb-35, wht-4, AC8.3, haao-1, lgc-8, alr-1, serp-1.2, gtnt-14, nhr-127,
W10G6.6, ctf-8, dhcr-7, clec-229, M01G12.14, cav-1, flp-13, pals-3, F47C12.12, srx-114, rsbp-1, fbxa-194, F07B7.2, srbc-54, F12E12.6, metl-2, F08H9.2, acr-11, sph-1, pei-1, W04G5.4, pod-2, dbd-12, nol-53, Y46D2A.3,
D1081.5, tns-1, D1054.5, F58E1.13, mxl-3, F36A2.11, Y59A8B.19, adh-1, wdr-37, C06E7.2, mek-2, R13D11.1, pes-23, rpl-14, M03D4.4, cdk-11.1, pud-1.2, Y73C8B.5, arrd-17, K02E2.6, Y40H7A.3, srbc-26, lgc-57, srd-74, T16A9.5,
F28H7.8, T22D1.17, unc-95, F20G4.2, C15H11.1, W08F4.7, dys-1, clec-148, W09G12.9, trpp-5, Y4C6A.4, W02D9.4, spsb-1, K02E7.11, srw-94, F36D1.15, nhr-268, fbxa-169, T27C5.12, znf-706, lgc-4, sdz-5, K03B4.1, Y17G9B.11, cts-1,
ced-9, spe-48, Y69H2.10, ZK1098.3, Y76B12C.3, clc-10, F49E12.12, K03B8.6, lgc-12, hrde-4, his-60, sqv-1, Y66C5A.1, F42H10.6, C18B10.6, F47D2.11, T02H6.5, T09B4.8, Y82E9BR.14, T24D1.2, aatf-1, srbc-8, str-61, F35F10.1, nhr-189,
srsx-9, R107.2, W04G5.3, srh-180, F59E12.3, egl-10, pipp-4P, nhr-214, T06C12.12, K04F1.9, dpf-6, ppk-3, nspb-2, fipr-5, F23H12.5, neto-1, sru-21, Y57A10A.7, C05B5.16, F54E2.4, T26C5.2, C07H4.1, lact-8, B0228.8, fbxa-127,
F42D1.4, spp-5, unc-40, Y54G2A.45, nhr-105, T19H12.6, scl-13, ttr-53, slc-25A10, col-76, Y51A2A.5, Y37E11B.9, rheb-1, F10E7.5, F09C12.8, srx-111, R07E5.15, mrpl-28, tps-2, F41C3.6, ekl-7, snx-14, scl-3, pssy-2, faah-2,
nhr-205, T07A5.7, pdl-1, lips-5, unc-8, ubql-1, acy-2, C27A7.9, nhr-106, fbxc-12, col-167, F52D10.6, C50E3.11, sri-66, rer-1, W03F9.1, bcmo-2, odr-8, srbc-30, rpc-25, F26E4.7, ser-4, oac-10, ZC84.7, sor-3,
del-1, clc-28, T10B5.7, elt-2, R05G6.1, gspd-1, F13A7.12, irld-3, C16H3.3, dsl-4, acs-24, rig-4, ZK867.2, VB0395L.1, cid-1, nduv-2, idhb-1, C33G8.2, F10E9.12, F13C5.2, K07A12.5, Y75B8A.34, col-135, F35B3.1, F36D3.4,
spp-6, Y73F8A.32, F55A12.5, F32B4.1, T23G5.3, W09C3.1, Y81G3A.1, fbxa-222, mltn-4, F45G2.8, C39B10.3, C01F1.5, col-145, F25F8.1, gta-1, hacl-1, T20D4.9, F38A1.11, gtnt-57, snrp-40.1, C08B6.6, C05D12.5, ceh-32, M02B1.3, srg-68,
H41C03.1, Y48A6B.10, C50F2.7, clec-11, mfsd-11, Y116A8B.1, nssp-83, Y43F8C.9, Y45G5AM.6, pqn-24, C33D3.5, W03A5.1, math-1, sulp-3, W09G12.8, tmed-10, Y67D8B.3, lis-1, irld-8, F53H2.1, clc-30, fbxb-100, taf-11.1, chil-9, aph-2,
sms-2, F57B9.8, che-3, F33D11.1, acr-7, col-118, C03E10.1, gfrp-1, gst-6, fitm-2, sma-6, Y38E10A.28, F10D11.4, T01G1.2, E04F6.12, W05H9.4, C16A11.3, srj-39, eat-4, nspg-14, C17G10.6, ints-1, hpo-30, gst-1, gtnt-30,
ZK1307.8, par-2, ins-26, far-7, ugt-56, sre-7, acl-13, nlp-53, ceh-39, mrps-33, F27D4.6, C33E10.6, C38D4.7, plst-1, C24H11.1, vet-2, Y46H3C.5, dhs-21, C43D7.7, erd-2.2, bath-21, T14B4.8, K10D3.4, msp-3, mdt-29,
frpr-17, lin-9, nlp-5, H27A22.1, R10E9.3, F08G12.1, T01B7.5, aipr-1, sru-37, sra-2, viln-1, F55G1.1, aqp-4, C17E7.13, col-12, cky-1, npr-41, R05D3.5, bet-2, nlp-59, parp-2, Y57G11C.499, cblc-1, nuo-6, egl-45,
lgc-13, W08F4.5, nhr-141, ced-5, Y57A10A.27, Y17G7B.3, enri-2, F48C1.3, rnp-9, K04C2.2, W09D6.4, M01B12.4, R13D11.3, T19D2.3, fbxb-86, nasp-1, F19C7.3, galt-1, C17H11.2, srab-22, C50F4.16, lmtr-2, Y22D7AR.3, mpst-2, spp-9,
fbxa-48, nhr-67, egas-3, F25G6.8, R09H10.7, F09G8.10, cTel55X.1, scav-4, T02E1.7, srh-37, crn-5, E03H12.4, sri-27, fbxa-6, Y73E7A.8, ZK938.10, snet-1, F31A3.3, npp-27, F46F11.1, acp-2, sru-6, Y38H6C.25, glb-17, mbl-1,
pdxk-1, cyh-1, dlst-1, srw-123, Y47H9C.15, best-5, gtnt-17, scd-2, vps-13D, C09F5.3, F47F6.4, Y38H6C.8, unc-37, C38C3.4, Y47G6A.31, ufd-3, F25D1.3, Y67H2A.7, srt-44, oxa-1, del-4, T08B1.1, F32H2.10, M02F4.3, W07A12.8,
Y54G2A.21, F53F4.18, drh-3, tig-3, dcar-1, rab-11.2, fbxa-44, cisd-1, F48G7.12, F32B5.2, gst-15, srh-131, chs-2, C36E8.4, pxn-1, npr-22, nath-10, tyr-6, srt-65, str-205, H28G03.3, C36C5.15, B0336.7, seb-3, C18A3.10,
C47B2.9, his-66, nlp-49, T03F6.4, F17C8.3, K12C11.6, C49F5.6, T05E12.9, C24H12.1, clpr-1, F47G6.3, C47E8.3, Y32G9B.1, rpn-9, his-62, hrg-3, F31D5.6, srz-83, set-1, rsy-1, nhr-91, acdh-5, F54E2.1, myo-5, T15D6.11,
trpp-12, T20D4.11, mrps-16, rom-1, snn-1, F46F5.4, F59C6.3, unc-6, F29C4.4, gln-3, E02H1.6, srw-20, F17A2.13, str-154, ttr-5, set-24, R08C7.1, Y43F8B.19, clec-246, F02C12.2, gtnt-19, irld-9, zipt-2.1, F47B7.5, nas-14,
T02G6.4, gpr-2, egl-13, C05E4.12, Y54G2A.48, C55A1.9, C32A9.1, tlk-1, T20F5.6, mlh-1, F38B6.2, K10D11.3, nrps-1, rps-4, gar-1, Y40C7B.5, mrps-14, nhr-99, gei-6, K04G2.7, C16A11.4, cerk-1, srh-257, ZC412.4, F01F1.11,
F17A2.4, F22G12.4, F48G7.7, wrt-4, mam-6, F20D6.6, T02E1.8, B0212.3, Y51A2D.18, octr-1, Y66D12A.30, tpp-2, glb-12, Y50D7A.11, F12A10.8, rps-16, spe-5, srt-68, clec-68, C24H11.5, C49A9.10, spin-2, imb-1, clec-10, F49H6.15,
aly-2, suds-3, fbxa-139, F19F10.11, F16A11.1, unc-64, C02G6.1, T24E12.1, tmem-135, F07B10.7, fbxb-60, R08A2.2, F53B7.4, cox-6C, fipr-4, C33B4.2, C13A2.2, W02D9.7, lury-1, ugt-33, fbxa-101, F59B2.12, srb-7, Y57A10C.11, lgc-18,
smg-9, mrps-11, rpn-1, F35H12.6, F46A8.4, R07A4.3, lurp-2, M03B6.5, ndrr-2, F46A8.5, ire-1, btb-6, F35D2.3, lat-1, attf-6, srx-125, figo-1, mrps-26, ugt-20, rbm-22, srx-117, gcy-19, F02C9.1, slc-46A, his-12,
dnc-1, F40G12.7, T04A11.1, F41E6.1, F41E7.2, T28C6.3, T07D1.5, cisd-3.1, K09H11.5, arf-6, C24A11.6, apt-9, W03G11.2, F43C11.1, C17F3.1, uso-1, W05H7.1, crn-6, F10E7.9, glb-33, T25E4.2, nssp-28, nsun-2, Y38H6A.5, Y110A7A.7,
K12H4.3, F21C10.10, K09C4.6, srx-59, aexr-3, srbc-42, sra-18, F19C6.4, acl-9, ZK177.1, F41D3.6, his-29, C04F12.16, Y62H9A.12, pqn-87, ent-7, zmp-1, qui-1, tag-138, syp-5, C34B4.5, nep-22, cey-4, gtnt-22, Y69H2.9,
W05F2.7, T27A10.6, tag-273, F42H11.1, F54C9.14, mdt-17, F23A7.5, F59A7.5, F40D4.12, F36F2.7, F11E6.11, T05A7.1, F13E9.19, eftu-2, C16A11.5, col-176, srd-7, kin-31, srab-24, F25H2.7, ints-7, Y49F6B.6, Y59E1B.1, C31H5.1, rnf-126,
T10H9.8, math-27, F43C11.5, rpl-6, nep-20, Y43F8B.2, F42A10.7, srh-7, ZK632.14, fbxa-134, K11H12.7, srab-23, vet-1, vig-1, twk-4, gly-15, C07B5.2, srh-35, nhr-173, npp-16, W04G5.9, dyf-7, F10E7.11, Y62E10A.20, unc-59,
21ur-10109, txt-12, npr-19, clec-217, bed-1, F53G12.13, lgc-40, C34E7.3, str-177, usp-39, F14D7.2, cogc-6, srg-28, cdh-10, C32E8.9, col-125, ptl-1, tin-10, emg-1, F23B12.7, F13G3.10, F54E7.6, fil-2, msp-45, glt-4,
idpp-3, C08F8.6, npr-14, ugt-50, Y105E8A.28, B0285.6, ser-7, F20D12.7, appg-1, F19D8.2, ugt-34, ceh-51, syd-1, tsen-54, H04M03.3, M04C9.3, hpo-29, W03D8.7, kbp-5, nhr-269, W06F12.3, ugt-64, ZC239.6, F17C11.12, W10G11.2,
D2045.5, oac-22, pgp-12, str-160, osg-1, K01A11.3, E02H9.7, apc-1, C06E1.11, metl-17, unc-76, intk-1, Y6B3B.9, H08J11.2, cct-7, cyp-25A4, xtr-2, K05F6.14, mff-2, dus-2, R05F9.7, clec-265, H06H21.8, srsx-30, fbxc-44,
rpl-39, lact-5, Y51A2B.6, F55B12.10, dap-1, R12E2.6, droe-4, clec-1, marc-5, spat-1, srh-71, snf-2, D1046.4, Y39F10C.1, F10D11.6, R102.8, clec-260, mina-1, Y71A12B.10, Y47D3A.14, F26F4.6, K01A12.2, clec-43, Y17G7B.21, ZK6.8,
ZK1086.3, ltd-1, F49C12.12, Y57G11C.43, F22F4.4, F40E3.5, F15D4.5, C07G3.10, dsc-1, acdh-1, scrm-7, cror-2, C49C3.6, rme-2, pll-1, K02E11.3, T28A8.5, rgs-2, atic-1, M01G12.9, ucr-11, C35D10.6, F48G7.9, ZK637.15, rpl-27,
pir-1, dut-1, srx-67, kel-8, srw-3, sup-1, C49G7.6, F37C12.14, Y14H12A.1, ZK418.11, W04C9.4, cec-5, C05B5.4, twk-35, sygl-1, ccz-1, cwc-15, gna-1, F13E9.16, Y73F8A.13, algn-6, btb-7, Y59E9AL.36, F28F8.7, srb-15,
mtpn-1, C04E12.5, spig-16, F22E12.1, tag-244, D1044.7, math-40, fbxb-33, C01C4.3, math-29, abu-15, idpp-13, clec-77, cest-4, col-178, R04D3.4, R06B10.7, caap-1, hsp-12.6, wht-6, F32D8.4, R02F11.9, pgph-2, srh-32, Y38H6C.24,
R10E8.5, C46H11.7, C06H5.13, tsp-17, F14D7.9, W09G12.6, dnsn-1, F59D6.1, ZK1290.1, T10H10.2, C52E2.4, mlc-7, Y116A8C.10, ZK1055.3, clic-1, ugt-65, C03C11.1, W02D9.9, unc-119, ttll-12, T25G12.2, btf-1, M01D7.1, T27A1.3, pde-2,
eif-2beta, clec-161, epc-1, gei-17, C04F12.6, srh-204, Y39A3CR.5, C01B7.7, W02D7.12, T05F1.13, M04F3.2, ilys-6, srlf-4, let-754, zip-2, ncbp-2, R04A9.1, T26G10.3, rom-2, E02A10.3, T21B6.3, tbc-6, C27F2.9, sep-1, ccar-1,
C17B7.9, F35E8.6, nra-3, C32D5.11, F08D12.12, Y76B12C.6, C28D4.10, mars-1, Y55F3BL.4, C50E3.7, vbh-1, Y4C6B.7, C06H5.6, pgph-1, irld-14, glc-4, nspd-6, pigw-1, T24A6.20, decr-1.3, H05O09.3, str-108, his-15, K07D4.4, lact-2,
F35H10.5, stau-1, aptf-4, B0348.1, tpk-1, E04D5.4, Y59E9AR.8, Y57G11C.14, melo-2, htip-2, srh-177, cks-1, Y43F8C.5, Y51H7BR.4, gtf-2H2C, tcl-2, C28D4.7, nep-9, F18H3.4, nhr-229, nhl-2, frm-5.2, srz-11, ZC196.3, C53D5.3,
srab-20, affl-1, Y55D5A.2, K11D12.8, gldi-6, cest-32, K09F5.4, B0416.4, fbxa-170, srxa-7, F48G7.5, dsb-1, srh-92, R07B7.8, rga-4, C03F11.2, M176.11, Y40C7B.3, T04F8.2, F36H9.7, snpc-3.2, C55A6.10, B0416.3, mpk-1, eif-3.D,
Y71G12B.17, cdc-48.1, agxt-1, C44F1.1, ncx-2, C50F4.10, nlp-15, ost-1, Y92H12A.2, ZK1127.12, Y65B4BL.1, T05A1.5, mob-2, msp-57, Y82E9BR.10, fbxb-68, nep-4, C14A4.7, F53H1.4, C34B4.4, ocr-1, rsp-5, Y105C5A.508, rps-5, col-60,
sru-2, AC3.5, B0228.7, F39E9.7, K05F6.12, F09E5.11, T26H5.10, eat-3, ymel-1, ZK643.7, fpn-1.3, rict-1, srh-52, fbxa-61, fbxb-116, C15H7.3, ztf-3, str-222, T28F4.1, dhs-20, sago-2, bec-1, magu-1, col-107, sra-34,
T12C9.7, Y53F4B.12, C29E4.14, lars-2, C44B11.1, ptr-1, rsp-7, dhs-15, ttr-46, ama-1, T19B10.12, Y39B6A.5, Y61A9LA.1, F52A8.3, hst-6, srw-55, F56H6.13, srg-29, Y50D4A.1, K03H1.9, Y110A2AL.6, exp-2, C52A11.5, sorb-1, zyg-11,
Y19D10A.6, srz-96, srbc-55, Y9C9A.8, hcf-1, C10G8.4, acr-17, wrt-3, nhr-92, ZK1053.3, dbd-6, fbxa-160, smf-2, sin-3, Y39F10A.2, dhhc-7, swsn-9, Y54G2A.72, nspb-7, tkr-2, sru-48, K07C5.3, ssp-37, T24D5.2, ttyh-1,
fbxl-2, pafo-1, bcs-1, C10A4.3, acr-2, F57C7.4, Y19D10A.8, oac-7, T19C3.5, sqst-3, C09G1.2, spe-15, his-9, ant-1.3, pugs-5, ceh-14, ZK632.10, fbxb-16, zig-9, Y19D10A.16, F23D12.4, H28G03.2, rps-25, F22E5.7, F53C11.1,
str-243, Y9C9A.16, col-35, Y113G7A.14, R13D7.2, Y110A2AL.9, Y71H2AM.20, sucg-1, anoh-2, math-19, emc-2, F35E2.2, F52C6.14, mjl-1, W06A11.4, F19B10.2, Y54G11A.2, cox-18, B0205.10, bra-2, nspg-10, M88.3, kcnl-2, yju-2, uev-2,
mut-7, srw-73, lgc-1, inpp-5K, F57C12.2, F35H8.4, F17E9.2, snpc-4, C35E7.7, C53A5.13, C40A11.6, Y51F10.3, nhr-202, lin-59, Y73C8C.3, bgnt-1.8, F56A6.5, ZK622.1, ucr-2.3, col-153, F56H6.9, sec-6, nhr-70, dcaf-13, R08C7.12,
C04F5.2, C44B12.6, dhhc-3, F43C1.7, cank-26, such-1, dhcr-24, srab-4, egl-18, mrp-4, R155.4, fard-1, lron-2, cnnm-2, nnt-1, F26D11.12, dab-1, clc-7, gcy-31, ZK643.2, Y27F2A.9, F02C9.2, Y37A1B.7, duo-2, ckb-2,
snrp-27, F44A2.5, F42A8.1, F58F9.8, srx-63, F11E6.4, AH9.6, hmt-1, oac-55, C49G7.12, ZK822.10, cng-3, npr-13, F44E7.4, hal-3, clec-54, T05H10.1, cst-2, F32D8.11, F58F9.10, cpg-23, str-81, fbxc-4, Y40A1A.2, cdkr-3,
hmg-1.2, C29E4.10, R05G6.12, F43G9.13, 21ur-9334, sna-1, str-131, F46C5.1, F07C6.3, ssb-1, srj-49, R11.3, pars-2, vhp-1, F58E6.13, srsx-3, snf-8, D2062.5, kcmf-1, D1086.11, C34E11.7, erh-2, C52B9.4, R06C1.4, str-153,
Y43F11A.4, C16A11.10, srx-48, T19H12.2, C06E4.3, C10B5.1, srbc-66, sulp-7, fbxb-117, osta-3, cpar-1, C47D12.4, sdz-21, selt-1.1, srx-78, srh-49, Y11D7A.5, C26E1.2, ugt-41, Y51H4A.937, C10G8.2, rab-8, fbxa-165, R119.5, C06C6.8,
C54G4.3, K02F6.7, irld-59, cpz-2, ceh-40, ceh-76, tab-1, W10C8.3, fubl-1, M6.4, Y73B6BL.31, Y41G9A.5, lelo-4, Y45F10C.2, bath-31, spe-46, sftd-3, F49E11.2, F17C11.13, F39H12.1, fdgt-2, ccnk-1, K11D12.13, mam-7, pals-24,
glb-2, ima-3, C09D4.6, grl-13, C15A11.4, cyc-2.1, T10G3.3, srh-97, B0361.11, ate-1, T01D1.3, F41E6.7, gcy-21, zig-7, srh-136, abu-1, C01C10.2, C13C4.6, F46G10.4, C16C8.21, F53F4.15, tag-196, cyp-33C11, F27D4.8, C06C6.9,
nhr-69, nhr-65, ZK856.5, ZK666.4, C18G1.1, M151.9, irk-1, clec-180, srh-301, rpl-32, dhs-3, riok-2, acr-8, F40F9.10, snai-1, sulp-5, gldi-11, Y51A2B.5, col-39, F31D5.7, set-13, ZK688.1, T19C9.8, smp-1, pdhb-1,
D1014.2, K09E3.2, elt-4, grd-16, C18H2.5, tag-272, nhr-53, str-103, Y69A2AR.23, F14H3.14, B0035.21, F28A10.1, pals-32, ugt-28, txdc-17, C25H3.15, pho-13, str-193, F42A9.6, T10E9.4, pif-1, ceh-79, cht-3, ugt-6, W02D3.4,
flp-7, T10B11.4, nas-29, R10D12.15, F07D3.3, Y65B4BL.6, rig-5, C05C9.1, C54E4.5, C17F4.7, T24C12.1, R09F10.3, alh-13, gpdh-2, ipla-7, pugs-4, Y5H2A.4, nspg-5, srxa-4, mrpl-47, sor-1, T28B8.3, lin-49, Y44F5A.1, lsm-6,
lap-1, T05C12.4, K07E8.7, Y73E7A.1, sre-44, T27F6.8, fbxa-221, T05G5.5, M106.8, R11A5.3, tmem-218, Y19D10A.11, mig-39, sfxn-1.1, Y24D9A.5, Y53G8AR.5, ppm-1.H, dhhc-6, F32B5.1, C49G9.2, Y35H6.3, mfsd-12, fbxc-35, C13B9.2, dgk-3,
asp-12, frm-2, B0272.3, C03B1.2, F08F8.10, dod-3, K04E7.1, F13D12.5, Y54E2A.7, nhr-230, tag-234, tbc-13, gtnt-2, his-58, idpa-3, clr-1, F02E9.10, T10H4.13, Y57G11C.46, haf-2, ZC15.10, pup-2, fbxb-44, ZK285.2, acr-15,
osm-7, C54D1.7, 21ur-181, Y37E11B.1, T02G6.1, Y19D2B.2, K03B8.8, srx-119, srlf-6, C24A3.9, epg-3, clec-163, brc-2, M02B7.2, rps-27A, C45G3.4, ceh-45, glr-5, glt-6, T07H3.7, xbx-4, F44E2.10, his-68, C25F9.8, srh-199,
ser-5, rps-11, C45G9.14, F26B1.5, sup-17, seip-1, EEED8.12, irld-27, idhg-2, nssp-38, fbxb-54, F49C12.1, T08B6.9, C39B10.4, K02E11.6, ins-12, rbm-3.2, C38H2.2, F08A8.8, ced-2, dpy-5, cids-1, srw-127, eef-1A.2, T28C12.2,
ZC196.4, lgc-48, T27E7.9, K11C4.2, T25G12.3, fbxa-64, kbp-3, F35B3.7, clec-194, Y59A8B.26, srxa-2, cosa-1, B0222.5, mtss-1, M05D6.5, C35A5.6, ech-5, pqn-67, cyn-11, K06G5.3, C35E7.5, nol-6, T21C12.4, F41G4.5, ZK666.12,
drp-1, cyp-35A2, acds-10, F38A1.15, Y73B3B.3, ufl-1, K03H6.5, nse-4, K07E3.1, W08D2.11, F57A8.1, kel-20, F54D5.3, F54E2.2, snx-17, pqn-96, egl-21, rbm-7, nstp-6, sra-12, srx-95, miro-1, smcl-1, rml-5, Y51A2D.21,
sptf-3, K07H8.2, fos-1, zwl-1, flp-4, gtf-2F1, Y105C5B.3, fat-6, ZC434.8, T21C9.13, F42G4.2, ppw-1, snu-13, pxd-1, ipla-1, F25H2.4, B0284.3, kars-1, spk-1, nuaf-5, Y45F10D.14, nhr-49, F23A7.1, sid-1, T23G11.7,
F36H1.12, hrpf-2, Y49F6B.8, F43D2.3, F21C10.13, ttr-47, ect-2, F21D5.9, enpl-1, cee-1, Y105C5B.1, F25B3.4, T08D10.3, pbo-5, ZK1320.2, Y39A1A.10, lact-9, hbl-1, lin-5, F07F6.7, C16C8.12, T10D4.1, gar-3, srh-16, T04G9.4,
srh-69, cpg-2, srlf-35, srh-258, F09B9.5, Y71H2B.4, F29A7.4, spig-15, ZC395.4, cdh-12, Y22D7AL.12, E04F6.10, F10G7.10, iglr-3, nhr-147, tmem-132, F23C8.1, C44E4.5, F53F4.7, T10B5.8, cyp-33C8, F36H12.14, K07F5.12, nhr-226, svct-1,
F45E1.4, Y6G8.16, Y67A10A.7, josd-1, tag-65, twf-2, aff-1, mcp-1, T16G1.6, scyl-1, D1044.4, C30F12.2, F59A6.10, math-21, srz-4, syx-6, djr-1.1, ogdh-2, T20F7.3, F52G3.4, ZK742.6, oac-24, H05C05.2, akt-2, F45H10.2,
mnr-1, rgs-10, W06G6.11, srw-43, C45G9.4, rnf-113, srt-37, F58D5.8, aprt-1, T20D4.20, C25A1.16, F10C1.8, srh-77, kin-10, Y38F1A.2, bath-15, glna-3, F19C7.4, glam-3, T05A8.8, F31F4.17, ZK856.16, srz-9, zig-3, D2030.8,
pygo-1, Y105C5A.15, Y116A8C.38, ttr-45, str-37, fbxa-26, mrpl-39, Y50D4B.4, C10C6.3, W04G3.11, C32H11.11, W10D9.3, C08F8.15, pgm-3, pmp-5, twk-26, F41H10.3, seb-2, ufm-1, Y43F8B.24, xpo-7, ugt-12, zipt-1, mig-18, T28A11.19,
C25E10.11, pals-22, AC8.7, Y41D4B.15, C48B6.10, ist-1, C02F5.2, F56A8.8, clec-144, sri-10, C15F1.5, Y42H9AR.5, srh-104, vab-1, K08C9.1, F46G11.6, W04H10.1, T27A1.1, C05D12.2, klc-2, clec-184, skn-1, rnr-2, etfa-1, nhr-63,
npp-24, fld-1, fbxa-143, clik-3, fbxa-52, W03F9.3, srx-93, cki-1, math-41, com-1, nhx-3, prmt-7, ZC190.10, gur-3, T22F3.11, col-81, R11D1.7, T25D10.4, nssp-14, dip-2, D1054.19, W09B6.5, F19B10.1, Y73B3A.21, ran-5,
C26B9.6, snpc-1.1, C05G5.1, C35D6.4, ubc-16, natc-1, gst-2, C05D11.1, K08D8.7, Y53F4B.9, ptr-23, F26A3.5, tsp-12, rnp-1, Y47G6A.26, flp-12, Y40B1B.7, sng-1, BE10.1, Y75B12B.10, spp-2, R05A10.3, hus-1, gyg-1, hacd-1,
F53F8.5, spe-38, C27A2.12, srg-55, clc-17, pcbd-1, twk-30, hen-1, C14E2.6, F19B10.11, psme-3, C05C12.5, F43G6.16, srg-36, ZK228.3, Y49A3A.4, pqn-82, aakg-5, C46H11.2, nssp-51, ZK470.6, nas-8, mlt-8, B0207.2, ndub-8,
cbp-2, sre-16, pqn-20, C38C3.8, hbs-1, W02B12.1, pnp-1, C08G9.1, C24A3.1, F22B3.7, Y57G11C.1144, Y51A2B.16, T09A5.15, C33C12.1, ckk-1, ZC477.2, prel-3, fhip-1, cle-1, R07B1.11, C09E9.1, sms-5, madd-4, fbxa-111, glh-1,
srt-73, M04C3.1, Y71G12B.5, micu-3, gcn-1, T27A8.7, abcf-1, M03F8.7, kqt-2, F56D2.3, dpr-1, C35E7.11, mlt-2, unc-93, Y70C5A.2, gtf-2F2, teg-4, C37C3.1, tbh-1, slc-17.5, F20C5.5, M05D6.9, srxa-9, C07A4.2, C55A6.3,
wbp-2, gpx-5, F37C12.10, vps-16, apy-1, F58F6.6, ZK899.1, B0361.4, Y19D10A.5, tsp-3, R105.1, C34B7.1, ZK666.15, fbxb-42, R13D11.10, dnpp-1, ztf-1, Y105E8B.7, capg-1, F58E6.5, col-78, acr-10, F14D2.11, C01G12.16, alfa-1,
ztf-8, F58D5.9, K01G12.3, clec-176, hel-1, usp-14, rike-1, try-7, ubxn-4, srv-28, K09B3.1, Y73E7A.5, F01D5.6, srlf-7, F08F3.8, M01E5.2, spd-3, let-418, str-3, F33C8.4, C17F4.12, C41D7.1, wago-4, hpa-2, Y41C4A.21,
tads-1, Y76B12C.9, ddo-3, gpa-2, fog-3, let-716, C32E8.12, twk-47, M03F8.5, E01G6.2, chd-1, rnp-5, ZK512.1, C03B8.3, mps-1, sss-1, ceh-81, Y56A3A.22, fbxa-156, txdc-9, sfrp-1, F46F2.5, acc-4, immp-2, R09E12.9,
Y66D12A.11, swt-1, srg-62, fip-2, sre-54, pals-5, hum-7, fbxa-41, got-1.3, C02E7.6, ins-34, Y53C12A.3, B0035.3, hmp-1, C09G9.3, med-2, nkb-3, ceh-10, R02E4.3, snb-2, C06E1.7, Y41D4A.7, T16G1.4, deg-1, nhr-247,
rnp-7, fbxb-11, K09F6.5, gmeb-2, col-161, ddo-1, C09G4.4, Y102A11A.2, ZK112.5, hsp-16.20, clec-153, haf-6, ZK994.1, C10C5.4, R07B1.13, T07E3.4, C54C6.11, slc-25A21, hinf-1, K03H6.1, far-2, Y73B6BL.44, sra-28, C46E10.3, era-1,
viro-2, smvt-1, C34B2.9, xbx-1, hpo-33, F10E7.2, cyn-8, srz-37, C46C2.3, F11G11.14, ugt-52, F56A4.11, prmt-6, plag-15, srbc-82, clc-31, dcap-2, C30E1.8, T02G6.11, F17B5.10, Y53F4B.5, F55C5.10, Y116A8C.29, ceh-48, ZC21.10,
srw-8, gtnt-50, Y105C5A.1269, cyn-10, F55D12.2, mrps-9, clec-29, srh-179, tat-3, sre-9, vrp-1, Y23H5B.7, F23F1.5, E03H12.9, F59B1.10, dmd-4, R102.4, ric-3, mma-1, ZK1240.3, evl-20, his-37, col-169, F13A2.2, T19C3.2,
chmp-7, srlf-24, Y56A3A.33, puf-7, cdk-5, nhr-156, srh-56, clec-205, clec-37, F58E2.4, T07C12.10, K04C2.7, C34C12.7, F32D8.8, ppgn-1, Y65B4A.9, F56C4.2, M117.4, T01D1.7, Y62F5A.12, glb-31, Y59E9AR.9, W06A7.2, nfs-1, F55G7.5,
lst-2, cyp-13A5, F21A3.11, str-43, F55C10.5, tsp-14, unc-44, srw-44, ZK1025.8, B0554.1, F46C3.6, nlp-101, C05C12.6, T13F3.9, C54A12.3, Y71G12B.32, F59B1.4, pas-5, T09B4.5, C36E6.2, nlp-27, W09G3.6, C55B6.4, srx-24, nssp-52,
T19C4.1, D1081.11, eat-18, F54D10.5, eelo-1, chil-21, mfsd-8.1, AC3.12, T19C9.10, apc-11, Y110A2AL.1, wapl-1, D1044.1, ZK637.12, F57C2.4, pud-2.2, aqp-3, unc-14, clec-51, trmt-10C.1, lin-42, msp-32, B0280.9, srlf-36, C32E8.1,
ugt-67, Y70C5C.1, cnp-2, T28A8.6, cdc-50.B, ptp-4A2, srbc-27, K03C7.3, R07B1.9, prp-18, gtnt-36, T26E4.4, cwp-3, rha-2, clec-130, T28A11.16, K08D9.4, mfb-1, F22E5.1, C35A11.3, K09H9.8, meg-2, Y45F3A.5, K08H2.2, C27C12.3,
K09E3.4, str-79, F14F3.5, F52G3.5, T13C5.6, col-73, lact-6, C16C8.17, fnip-2, F54F7.9, har-2, H19J13.2, C14A4.8, C04G6.4, erfa-3, npr-42, C39E9.8, nlp-67, rme-4, ZK973.9, C44B7.5, mrps-12, calf-1, Y71G12B.28, F40G12.10

Transcription factor: blmp-1 (B lymphocyte-induced maturation protein 1 homolog)
